Organism: Mus musculus
Source: Alliance of Genome Resources curated wild-type expression (part 5 of 6)
Aspect: anatomical structure

Genes expressed here, continued:
- Pla2r1: (TS23, RNA in situ) PMID:21267068
- Plag1: (TS23, RNA in situ) PMID:16193498; (TS20, RNA in situ) PMID:16193498
- Plagl2: (TS23, RNA in situ) PMID:16193498; (TS20, RNA in situ) PMID:16193498
- Plcb2: (TS28, RNA in situ) PMID:27243442
- Plcb3: (TS22, RNA in situ) PMID:14681479
- Plcb4: (TS22, RNA in situ) PMID:14681479
- Plcd3: (TS22, RNA in situ) PMID:14681479
- Plce1: (TS20, RNA in situ) PMID:12752375
- Plch2: (TS23, RNA in situ) PMID:21267068
- Plcl2: (TS22, RNA in situ) PMID:14681479
- Pld1: (TS22, RNA in situ) PMID:14681479
- Pld2: (TS22, RNA in situ) PMID:14681479
- Plekha1: (TS23, RNA in situ) PMID:21267068
- Plekha7 (pleckstrin homology domain containing A7): (TS23, RNA in situ) PMID:21267068
- Plekhg3: (TS23, RNA in situ) PMID:21267068
- Plk1 (polo like kinase 1): (TS22, RNA in situ) PMID:14681479
- Plk2: (TS22, RNA in situ) PMID:14681479; (TS23, RNA in situ) PMID:21267068
- Pllp: (TS23, RNA in situ) PMID:21267068
- Plp1: (TS22, RNA in situ) PMID:7869079
- Plpp1: (TS22, RNA in situ) PMID:14681479
- Plppr3: (TS23, RNA in situ) PMID:21267068
- Plxna1: (TS22, RNA in situ) PMID:15661641; (TS24, RNA in situ) PMID:11241833
- Plxna2: (TS22, RNA in situ) PMID:15661641
- Plxna3: (TS24, RNA in situ) PMID:11241833; (TS22, RNA in situ) PMID:15661641; 2 more
- Plxna4: (TS24, RNA in situ) PMID:12591607
- Plxnb1: (TS23, RNA in situ) PMID:18799546; (TS22, RNA in situ) PMID:15661641; 2 more
- Plxnb2: (TS23, RNA in situ) PMID:21267068; (TS22, RNA in situ) PMID:15661641; 1 more
- Pmel: (TS22, RNA in situ) PMID:14681479
- Pmm2: (TS22, RNA in situ) PMID:14681479
- Pnisr: (TS23, RNA in situ) PMID:21267068
- Pno1: (TS21, RNA in situ) PMID:16033648; (TS28, RNA in situ) PMID:23029399; 1 more
- Pnp: (TS22, RNA in situ) PMID:14681479
- Pnpla3: (TS23, RNA in situ) PMID:21267068
- Pnpla6 (patatin-like phospholipase domain containing 6): (TS23, RNA in situ) PMID:10640712
- Pnpt1: (TS27, RNA in situ) PMID:16033648; (TS21, RNA in situ) PMID:16033648
- Pnrc1: (TS22, RNA in situ) PMID:14681479
- Poc5: (TS23, RNA in situ) PMID:21267068
- Podxl: (TS22, RNA in situ) PMID:14681479
- Podxl2: (TS22, RNA in situ) PMID:15953540
- Pofut2: (TS22, RNA in situ) PMID:12466854
- Pola2: (TS22, RNA in situ) PMID:14681479
- Polb: (TS23, RNA in situ) PMID:21267068
- Pold1 (polymerase (DNA directed), delta 1, catalytic subunit): (TS22, RNA in situ) PMID:14681479
- Pold3: (TS22, RNA in situ) PMID:14681479
- Pole3: (TS22, RNA in situ) PMID:14681479
- Polr1b: (TS27, RNA in situ) PMID:16033648; (TS21, RNA in situ) PMID:16033648
- Polr2a: (TS22, RNA in situ) PMID:14681479
- Polr2b: (TS22, RNA in situ) PMID:14681479; (TS23, RNA in situ) PMID:21267068
- Polr2g: (TS22, RNA in situ) PMID:14681479
- Polr2h: (TS22, RNA in situ) PMID:14681479
- Polr2j: (TS22, RNA in situ) PMID:14681479
- Polr2k: (TS23, RNA in situ) PMID:21267068
- Pon1: (TS22, RNA in situ) PMID:14681479
- Por: (TS24, RNA in situ) PMID:10633870; (TS21, RNA in situ) PMID:10633870; 2 more
- Pou2f1: (TS28, RNA in situ) PMID:27243442
- Pou2f2: (TS28, RNA in situ) PMID:27243442
- Pou2f3: (TS28, RNA in situ) PMID:27243442
- Pou4f1: (TS26, immunohistochemistry) PMID:15716344
- Pou6f1: (TS28, RNA in situ) PMID:27243442
- Ppa1: (TS23, RNA in situ) PMID:21267068; (TS22, RNA in situ) PMID:14681479
- Ppargc1a: (TS21, RNA in situ) PMID:16033648; (TS27, RNA in situ) PMID:16033648
- Ppargc1b: (TS27, RNA in situ) PMID:16033648; (TS21, RNA in situ) PMID:16033648
- Ppcdc: (TS22, RNA in situ) PMID:14681479
- Ppfia3: (TS23, RNA in situ) PMID:21267068
- Ppie: (TS21, RNA in situ) PMID:16033648
- Ppil1: (TS23, RNA in situ) PMID:21267068
- Ppil4 (peptidylprolyl isomerase (cyclophilin)-like 4): (TS21, RNA in situ) PMID:16033648
- Ppip5k2: (TS23, RNA in situ) PMID:21267068
- Ppm1l: (TS23, RNA in situ) PMID:21267068
- Ppme1: (TS23, RNA in situ) PMID:21267068
- Ppox: (TS22, RNA in situ) PMID:14681479
- Ppp1r1a: (TS23, RNA in situ) PMID:21267068
- Ppp1r2: (TS23, RNA in situ) PMID:21267068
- Ppp2ca: (TS22, RNA in situ) PMID:14681479
- Ppp2r5b: (TS23, RNA in situ) PMID:21267068
- Ppp4c: (TS28, RNA in situ) PMID:15226823
- Pprc1: (TS21, RNA in situ) PMID:16033648; (TS27, RNA in situ) PMID:16033648
- Ppt1: (TS22, RNA in situ) PMID:14681479
- Prc1: (TS22, RNA in situ) PMID:14681479
- Prdm15: (TS23, RNA in situ) PMID:21267068
- Prdm9: (TS21, immunohistochemistry) PMID:32000999
- Prdx1: (TS22, RNA in situ) PMID:14681479
- Prdx2 (peroxiredoxin 2): (TS22, RNA in situ) PMID:14681479
- Prdx6: (TS22, RNA in situ) PMID:14681479; (TS23, RNA in situ) PMID:21267068
- Prdx6b: (TS22, RNA in situ) PMID:14681479
- Prim1: (TS22, RNA in situ) PMID:14681479
- Prim2 (DNA primase, p58 subunit): (TS22, RNA in situ) PMID:14681479
- Prkaca: (TS22, RNA in situ) PMID:14681479
- Prkag2: (TS22, RNA in situ) PMID:14681479
- Prkar1a: (TS24, RNA in situ) PMID:9065479
- Prkar1b: (TS23, RNA in situ) PMID:21267068
- Prkca (protein kinase C, alpha): (TS22, RNA in situ) PMID:14681479
- Prkci: (TS23, RNA in situ) PMID:21267068; (TS22, RNA in situ) PMID:16931174; 2 more
- Prkcq: (TS22, RNA in situ) PMID:11335134
- Prkcz (protein kinase C, zeta): (TS20, RNA in situ) PMID:16931174; (TS22, RNA in situ) PMID:16931174; 2 more
- Prkd1: (TS26, RNA in situ) PMID:16377259
- Prkd2: (TS22, RNA in situ) PMID:16377259; (TS26, RNA in situ) PMID:16377259
- Prkd3: (TS22, RNA in situ) PMID:16377259; (TS26, RNA in situ) PMID:16377259; 1 more
- Prkn: (TS22, RNA in situ) PMID:14681479; (TS22, RNA in situ) PMID:17953485
- Prkra: (TS27, RNA in situ) PMID:16033648; (TS21, RNA in situ) PMID:16033648
- Prlr: (TS23, RNA in situ) PMID:21267068
- Prmt1: (TS21, RNA in situ) PMID:16033648; (TS27, RNA in situ) PMID:16033648
- Prmt2: (TS21, RNA in situ) PMID:16033648; (TS27, RNA in situ) PMID:16033648; 1 more
- Prmt3: (TS21, RNA in situ) PMID:16033648; (TS27, RNA in situ) PMID:16033648
- Prmt6: (TS21, RNA in situ) PMID:16033648; (TS27, RNA in situ) PMID:16033648
- Prmt8: (TS27, RNA in situ) PMID:16033648
- Prnp: (TS21, RNA in situ) PMID:1353438; (TS23, RNA in situ) PMID:21267068; 1 more
- Proser2: (TS23, RNA in situ) PMID:21267068
- Prpf18: (TS21, RNA in situ) PMID:16033648; (TS23, RNA in situ) PMID:21267068; 1 more
- Prpf3: (TS21, RNA in situ) PMID:16033648; (TS27, RNA in situ) PMID:16033648
- Prpf40a: (TS22, RNA in situ) PMID:14681479
- Prpf6: (TS21, RNA in situ) PMID:16033648; (TS27, RNA in situ) PMID:16033648
- Prpf8: (TS21, RNA in situ) PMID:16033648; (TS27, RNA in situ) PMID:16033648
- Prph: (TS20, immunohistochemistry) PMID:10842061; (TS21, immunohistochemistry) PMID:10842061; 1 more
- Prr15: (TS19, RNA in situ) PMID:20016822; (TS27, RNA in situ) PMID:12768423; 3 more
- Prr15l: (TS23, RNA in situ) PMID:21267068
- Prrc1: (TS23, RNA in situ) PMID:21267068
- Prrc2b: (TS23, RNA in situ) PMID:21267068
- Prrx1: (TS28, RNA in situ) PMID:15226823
- Prss33: (TS23, RNA in situ) PMID:21267068
- Prss8: (TS28, RT-PCR) PMID:20152175; (TS23, RNA in situ) PMID:21267068
- Prune2: (TS22, RNA in situ) PMID:14681479; (TS23, RNA in situ) PMID:21267068
- Prxl2a: (TS23, RNA in situ) PMID:21267068
- Psap: (TS22, RNA in situ) PMID:14681479
- Psat1: (TS22, RNA in situ) PMID:14681479
- Psd: (TS23, RNA in situ) PMID:21267068
- Psen2: (TS23, RNA in situ) PMID:21267068
- Psip1: (TS23, RNA in situ) PMID:21267068
- Psma1: (TS23, RNA in situ) PMID:21267068
- Psmc3 (proteasome (prosome, macropain) 26S subunit, ATPase 3): (TS22, RNA in situ) PMID:14681479
- Psmd1: (TS23, RNA in situ) PMID:21267068
- Psmd12: (TS23, RNA in situ) PMID:21267068
- Psme3ip1: (TS23, RNA in situ) PMID:21267068
- Psme4 (proteasome (prosome, macropain) activator subunit 4): (TS23, RNA in situ) PMID:21267068
- Psmg1: (TS22, RNA in situ) PMID:12466854
- Pspc1: (TS21, RNA in situ) PMID:16033648
- Ptbp1: (TS27, RNA in situ) PMID:16033648; (TS21, RNA in situ) PMID:16033648
- Ptbp2: (TS22, RNA in situ) PMID:14681479
- Ptbp3: (TS23, RNA in situ) PMID:21267068; (TS21, RNA in situ) PMID:16033648
- Ptcd1: (TS27, RNA in situ) PMID:16033648; (TS21, RNA in situ) PMID:16033648
- Ptcd2: (TS27, RNA in situ) PMID:16033648; (TS21, RNA in situ) PMID:16033648
- Ptchd1: (TS23, RNA in situ) PMID:21267068
- Pten (phosphatase and tensin homolog): (TS23, RNA in situ) PMID:10381580
- Ptgdr: (TS23, RNA in situ) PMID:21267068
- Ptgds: (TS22, RNA in situ) PMID:14681479
- Ptges (prostaglandin E synthase): (TS22, RNA in situ) PMID:14681479
- Ptgs1: (TS22, RNA in situ) PMID:14681479
- Pthlh: (TS21, knock-in reporter) PMID:16355280
- Ptma: (TS26, RNA in situ) PMID:8866647
- Ptn: (TS24, RNA in situ) PMID:32857879; (TS21, RNA in situ) PMID:32857879; 3 more
- Ptp4a1: (TS23, RNA in situ) PMID:21267068
- Ptpn18: (TS27, RNA in situ) PMID:8875997; (TS23, RNA in situ) PMID:8875997; 1 more
- Ptpn3: (TS23, RNA in situ) PMID:21267068
- Ptprd: (TS22, RNA in situ) PMID:14681479
- Ptprk: (TS20, RNA in situ) PMID:9510027
- Ptprm (protein tyrosine phosphatase receptor type M): (TS22, RNA in situ) PMID:14681479; (TS20, knock-in reporter) PMID:12895029
- Ptprs: (TS23, RNA in situ) PMID:21267068
- Ptprt (protein tyrosine phosphatase receptor type T): (TS22, RNA in situ) PMID:17953485; (TS22, RNA in situ) PMID:14681479
- Ptpru: (TS22, RNA in situ) PMID:14681479; (TS20, RNA in situ) PMID:9510027
- Pttg1ip: (TS22, RNA in situ) PMID:12466854
- Pum1: (TS21, RNA in situ) PMID:16033648; (TS27, RNA in situ) PMID:16033648
- Pwp2: (TS22, RNA in situ) PMID:12466854
- Pwwp3a: (TS23, RNA in situ) PMID:21267068
- Pxt1: (TS23, RNA in situ) PMID:21267068
- Pxylp1: (TS23, RNA in situ) PMID:21267068
- Pygb: (TS22, RNA in situ) PMID:14681479
- Pygl (liver glycogen phosphorylase): (TS22, RNA in situ) PMID:14681479
- Qars1: (TS22, RNA in situ) PMID:14681479
- Qdpr: (TS23, RNA in situ) PMID:21267068; (TS22, RNA in situ) PMID:14681479
- Qki: (TS27, RNA in situ) PMID:16033648; (TS21, RNA in situ) PMID:16033648
- Rab11fip4: (TS24, RNA in situ) PMID:17089410
- Rab17: (TS23, RNA in situ) PMID:21267068
- Rab25: (TS23, RNA in situ) PMID:21267068
- Rab27b: (TS23, RNA in situ) PMID:21267068
- Rab3c: (TS23, RNA in situ) PMID:21267068
- Rab6a: (TS23, RNA in situ) PMID:21267068
- Rab6b: (TS23, RNA in situ) PMID:21267068
- Racgap1: (TS20, RNA in situ) PMID:11287179
- Rad21 (RAD21 cohesin complex component): (TS22, RNA in situ) PMID:14681479
- Rad54b: (TS22, RNA in situ) PMID:14681479
- Rala: (TS23, RNA in situ) PMID:21267068
- Ralgapa2: (TS23, RNA in situ) PMID:21267068
- Raly (hnRNP-associated with lethal yellow): (TS21, RNA in situ) PMID:16033648; (TS27, RNA in situ) PMID:16033648
- Ran: (TS28, RNA in situ) PMID:20028981
- Ranbp2: (TS23, RNA in situ) PMID:21267068
- Ranbp3: (TS21, RNA in situ) PMID:16033648; (TS27, RNA in situ) PMID:16033648
- Rap1gap: (TS23, RNA in situ) PMID:21267068
- Rap1gap2: (TS23, RNA in situ) PMID:21267068; (TS27, immunohistochemistry) PMID:22732430; 1 more
- Rapgef2: (TS23, RNA in situ) PMID:21267068
- Rara: (TS22, RNA in situ) PMID:14681479; (TS19, RNA in situ) PMID:9590554; 2 more
- Rarb: (TS19, RNA in situ) PMID:9590554; (TS23, RNA in situ) PMID:9240560; 4 more
- Rars1: (TS22, RNA in situ) PMID:14681479
- Rasal2 (RAS protein activator like 2): (TS23, RNA in situ) PMID:21267068
- Rasgef1a: (TS23, RNA in situ) PMID:21267068
- Rasgrp1: (TS23, RNA in situ) PMID:21267068
- Rassf4: (TS23, RNA in situ) PMID:21267068
- Rassf9: (TS23, RNA in situ) PMID:21267068
- Rb1: (TS21, RNA in situ) PMID:9150384; (TS20, RNA in situ) PMID:9150384; 5 more
- Rbfox3: (TS27, RNA in situ) PMID:16033648
- Rbm10: (TS27, RNA in situ) PMID:16033648; (TS21, RNA in situ) PMID:16033648
- Rbm11: (TS27, RNA in situ) PMID:16033648; (TS22, RNA in situ) PMID:14681479; 1 more
- Rbm12: (TS27, RNA in situ) PMID:16033648; (TS21, RNA in situ) PMID:16033648
- Rbm12b1: (TS21, RNA in situ) PMID:16033648; (TS27, RNA in situ) PMID:16033648; 1 more
- Rbm14: (TS27, RNA in situ) PMID:16033648; (TS21, RNA in situ) PMID:16033648
- Rbm15: (TS27, RNA in situ) PMID:16033648; (TS21, RNA in situ) PMID:16033648
- Rbm15b: (TS27, RNA in situ) PMID:16033648; (TS23, RNA in situ) PMID:21267068; 1 more
- Rbm18 (RNA binding motif protein 18): (TS21, RNA in situ) PMID:16033648; (TS27, RNA in situ) PMID:16033648
- Rbm22: (TS27, RNA in situ) PMID:16033648; (TS21, RNA in situ) PMID:16033648
- Rbm24: (TS17, immunohistochemistry) PMID:30133047; (TS22, immunohistochemistry) PMID:30133047; 1 more
- Rbm25: (TS27, RNA in situ) PMID:16033648; (TS21, RNA in situ) PMID:16033648
- Rbm26: (TS27, RNA in situ) PMID:16033648; (TS21, RNA in situ) PMID:16033648
- Rbm27: (TS27, RNA in situ) PMID:16033648; (TS23, RNA in situ) PMID:21267068
- Rbm28: (TS27, RNA in situ) PMID:16033648; (TS21, RNA in situ) PMID:16033648
- Rbm3: (TS21, RNA in situ) PMID:16033648; (TS27, RNA in situ) PMID:16033648
- Rbm38: (TS21, RNA in situ) PMID:16033648
- Rbm39: (TS21, RNA in situ) PMID:16033648
- Rbm4 (RNA binding motif protein 4): (TS22, RNA in situ) PMID:14681479; (TS21, RNA in situ) PMID:16033648
- Rbm41: (TS27, RNA in situ) PMID:16033648; (TS21, RNA in situ) PMID:16033648
- Rbm43: (TS21, RNA in situ) PMID:16033648
- Rbm45: (TS27, RNA in situ) PMID:16033648; (TS21, RNA in situ) PMID:16033648
- Rbm47: (TS21, RNA in situ) PMID:16033648; (TS27, RNA in situ) PMID:16033648; 1 more
- Rbm5: (TS27, RNA in situ) PMID:16033648; (TS21, RNA in situ) PMID:16033648
- Rbm8a: (TS21, RNA in situ) PMID:16033648; (TS27, RNA in situ) PMID:16033648
- Rbms1: (TS27, RNA in situ) PMID:16033648; (TS21, RNA in situ) PMID:16033648
- Rbms2: (TS27, RNA in situ) PMID:16033648; (TS21, RNA in situ) PMID:16033648
- Rbms3: (TS21, RNA in situ) PMID:16033648
- Rbmx: (TS27, RNA in situ) PMID:16033648; (TS21, RNA in situ) PMID:16033648
- Rbmxl1: (TS27, RNA in situ) PMID:16033648; (TS21, RNA in situ) PMID:16033648
- Rbmxl2: (TS27, RNA in situ) PMID:16033648; (TS21, RNA in situ) PMID:16033648
- Rbmy: (TS21, RNA in situ) PMID:16033648; (TS27, RNA in situ) PMID:16033648
- Rbp1 (retinol binding protein 1, cellular): (TS19, RNA in situ) PMID:9590554; (TS21, RNA in situ) PMID:9590554
- Rbpms: (TS21, RNA in situ) PMID:16033648; (TS27, RNA in situ) PMID:16033648
- Rcan1: (TS22, RNA in situ) PMID:14681479
- Rcc2: (TS23, RNA in situ) PMID:21267068
- Rcor1 (REST corepressor 1): (TS23, RNA in situ) PMID:21267068
- Rcor2: (TS23, RNA in situ) PMID:21267068
- Rd3 (retinal degeneration 3): (TS23, RNA in situ) PMID:21267068
- Rdh10: (TS20, RNA in situ) PMID:17849458; (TS20, RNA in situ) PMID:18399539; 4 more
- Rdh13 (retinol dehydrogenase 13 (all-trans and 9-cis)): (TS22, RNA in situ) PMID:14681479
- Rdm1: (TS21, RNA in situ) PMID:16033648
- Rec8: (TS23, RNA in situ) PMID:21267068; (TS22, RNA in situ) PMID:14681479
- Reg3g: (TS27, RNA in situ) PMID:21681751; (TS23, RNA in situ) PMID:21267068; 4 more
- Reln: (TS22, RNA in situ) PMID:14681479; (TS24, RNA in situ) PMID:12586436
- Rem2: (TS23, RNA in situ) PMID:21267068
- Rerg: (TS23, RNA in situ) PMID:21267068
- Retreg1: (TS23, RNA in situ) PMID:21267068
- Retreg2: (TS23, RNA in situ) PMID:21267068
- Retreg3 (reticulophagy regulator family member 3): (TS23, RNA in situ) PMID:21267068
- Rev3l: (TS22, RNA in situ) PMID:14681479; (TS23, RNA in situ) PMID:21267068
- Rexo5: (TS21, RNA in situ) PMID:16033648
- Rfx2: (TS23, RNA in situ) PMID:21267068; (TS22, RNA in situ) PMID:14681479
- Rfx7: (TS22, RNA in situ) PMID:14681479
- Rgma: (TS24, RNA in situ) PMID:23457482; (TS24, immunohistochemistry) PMID:23457482; 1 more
- Rgmb: (TS22, RNA in situ) PMID:14985445; (TS24, immunohistochemistry) PMID:23457482; 2 more
- Rgs11: (TS23, RNA in situ) PMID:21267068
- Rgs3: (TS28, RT-PCR) PMID:12036301
- Rgs5: (TS23, RNA in situ) PMID:21267068; (TS22, RNA in situ) PMID:24427155
- Rgs9bp: (TS28, RNA in situ) PMID:15226823
- Rhoh: (TS23, RNA in situ) PMID:21267068
- Rhov: (TS23, RNA in situ) PMID:21267068; (TS22, RNA in situ) PMID:24427155
- Rhpn1: (TS28, RNA in situ) PMID:15226823
- Ric8a (RIC8 guanine nucleotide exchange factor A): (TS23, RNA in situ) PMID:21267068
- Ric8b (RIC8 guanine nucleotide exchange factor B): (TS28, RT-PCR) PMID:32392211; (TS28, knock-in reporter) PMID:32392211
- Rigi: (TS23, RNA in situ) PMID:21267068
- Ring1: (TS21, RNA in situ) PMID:9312051; (TS23, RNA in situ) PMID:9312051
- Riok3: (TS23, RNA in situ) PMID:21267068
- Ripk4: (TS23, RNA in situ) PMID:21267068; (TS22, RNA in situ) PMID:12466854
- Ripply3: (TS22, RNA in situ) PMID:12466854
- Rn7sk: (TS21, RNA in situ) PMID:16033648; (TS27, RNA in situ) PMID:16033648
- Rnaset2a: (TS22, RNA in situ) PMID:14681479
- Rnaset2b: (TS22, RNA in situ) PMID:14681479
- Rnf11: (TS22, RNA in situ) PMID:14681479
- Rnf128 (ring finger protein 128): (TS22, RNA in situ) PMID:14681479
- Rnf138: (TS23, RNA in situ) PMID:21267068
- Rnf149: (TS22, RNA in situ) PMID:14681479
- Rnf181: (TS23, RNA in situ) PMID:21267068
- Rnf182: (TS23, RNA in situ) PMID:21267068
- Rnf185: (TS23, RNA in situ) PMID:21267068
- Rnf31 (ring finger protein 31): (TS25, RNA in situ) PMID:14678832
- Rnf32: (TS23, RNA in situ) PMID:21267068
- Rnf38: (TS23, RNA in situ) PMID:21267068
- Rnf8: (TS23, RNA in situ) PMID:21267068
- Rnpc3 (RNA-binding region (RNP1, RRM) containing 3): (TS23, RNA in situ) PMID:21267068
- Rnpep: (TS27, RNA in situ) PMID:16033648; (TS21, RNA in situ) PMID:16033648
- Rnps1: (TS21, RNA in situ) PMID:16033648; (TS27, RNA in situ) PMID:16033648
- Robo1: (TS24, knock-in reporter) PMID:18417704; (TS25, RNA in situ) PMID:10433822; 3 more
- Robo2: (TS27, RNA in situ) PMID:17715346; (TS24, RNA in situ) PMID:17715346; 3 more
- Robo3: (TS28, RNA in situ) PMID:15226823
- Rogdi: (TS23, RNA in situ) PMID:21267068
- Ror1: (TS22, RNA in situ) PMID:14681479
- Rp2: (TS23, RNA in situ) PMID:21267068
- Rpe: (TS22, RNA in situ) PMID:14681479
- Rpgr: (TS23, RNA in situ) PMID:21267068
- Rpl15: (TS28, RNA in situ) PMID:15226823
- Rpl5: (TS27, RNA in situ) PMID:16033648; (TS21, RNA in situ) PMID:16033648
- Rpn1: (TS22, RNA in situ) PMID:14681479
- Rpp14 (ribonuclease P 14 subunit): (TS22, RNA in situ) PMID:14681479
- Rpp25: (TS22, RNA in situ) PMID:14681479
- Rpp30: (TS23, RNA in situ) PMID:21267068
- Rprm: (TS23, RNA in situ) PMID:21267068; (TS23, RNA in situ) PMID:29636669
- Rps27l: (TS23, RNA in situ) PMID:21267068
- Rps5: (TS22, RNA in situ) PMID:12466854
- Rps6ka2: (TS22, RNA in situ) PMID:14681479
- Rps6ka6: (TS23, RNA in situ) PMID:21267068
- Rps6kb1: (TS28, RNA in situ) PMID:15226823
- Rps6kc1: (TS23, RNA in situ) PMID:21267068
- Rr562: (TS21, RNA in situ) PMID:11874916
- Rr563: (TS21, RNA in situ) PMID:11874916
- Rrm1: (TS23, RNA in situ) PMID:21267068; (TS22, RNA in situ) PMID:14681479
- Rrm2: (TS23, RNA in situ) PMID:21267068
- Rrm2b: (TS22, RNA in situ) PMID:14681479
- Rsph1: (TS22, RNA in situ) PMID:14681479; (TS22, RNA in situ) PMID:12466854
- Rspo2: (TS23, RNA in situ) PMID:21267068
- Rtl6: (TS23, RNA in situ) PMID:21267068
- Rtn1: (TS23, RNA in situ) PMID:21267068
- Rtn2: (TS22, RNA in situ) PMID:14681479
- Rtn3: (TS23, RNA in situ) PMID:21267068
- Rtn4: (TS23, RNA in situ) PMID:21267068
- Rtp2: (TS23, RNA in situ) PMID:21267068
- Rufy2: (TS21, RNA in situ) PMID:16033648
- Rufy3: (TS23, RNA in situ) PMID:15939374
- Rundc3a: (TS23, RNA in situ) PMID:21267068
- Runx1: (TS21, RNA in situ) PMID:7647375; (TS21, RNA in situ) PMID:14516670; 7 more
- Runx3: (TS23, RNA in situ) PMID:21267068
- Rusc1: (TS23, RNA in situ) PMID:21267068
- Rxrg: (TS22, RNA in situ) PMID:14681479; (TS19, RNA in situ) PMID:9590554; 1 more
- Rybp: (TS19, immunohistochemistry) PMID:16055728; (TS23, RNA in situ) PMID:21267068
- Ryk: (TS22, RNA in situ) PMID:14681479
- S100a10 (S100 calcium binding protein A10 (calpactin)): (TS22, RNA in situ) PMID:14681479
- S100a16: (TS23, RNA in situ) PMID:21267068
- S100b: (TS22, RNA in situ) PMID:12466854; (TS22, RNA in situ) PMID:14681479
- S1pr3: (TS22, RNA in situ) PMID:11443127
- Sack1d: (TS23, RNA in situ) PMID:21267068
- Sack1f: (TS23, RNA in situ) PMID:21267068
- Safb: (TS21, RNA in situ) PMID:16033648
- Sall1: (TS23, RNA in situ) PMID:21267068
- Sall3: (TS21, RNA in situ) PMID:18260139
- Samd10: (TS23, RNA in situ) PMID:21267068
- Samd14 (sterile alpha motif domain containing 14): (TS23, RNA in situ) PMID:21267068
- Sanbr: (TS23, RNA in situ) PMID:21267068
- Saraf: (TS23, RNA in situ) PMID:21267068
- Sart3: (TS27, RNA in situ) PMID:16033648; (TS21, RNA in situ) PMID:16033648
- Sat1: (TS22, RNA in situ) PMID:14681479; (TS23, RNA in situ) PMID:21267068
- Satb1: (TS28, RNA in situ) PMID:27243442; (TS22, RNA in situ) PMID:14681479
- Sbk1: (TS22, RNA in situ) PMID:14681479
- Scaf4 (SR-related CTD-associated factor 4): (TS22, RNA in situ) PMID:12466854; (TS22, RNA in situ) PMID:14681479
- Scaf8: (TS27, RNA in situ) PMID:16033648; (TS21, RNA in situ) PMID:16033648
- Scai: (TS23, RNA in situ) PMID:21267068
- Scarb1: (TS23, RNA in situ) PMID:21267068
- Scd2: (TS22, RNA in situ) PMID:14681479
- Scg2: (TS22, RNA in situ) PMID:14681479; (TS28, RNA in situ) PMID:15226823; 1 more
- Scg5: (TS23, RNA in situ) PMID:21267068; (TS28, RNA in situ) PMID:7824189
- Schip1 (schwannomin interacting protein 1): (TS23, RNA in situ) PMID:21267068
- Scn3b: (TS23, RNA in situ) PMID:21267068
- Scrn1: (TS23, RNA in situ) PMID:21267068
- Sdc1: (TS24, RNA in situ) PMID:32857879
- Sdcbp: (TS23, RNA in situ) PMID:21267068
- Sdha: (TS22, RNA in situ) PMID:17626619; (TS22, RNA in situ) PMID:14681479
- Sdhb: (TS22, RNA in situ) PMID:17626619; (TS22, RNA in situ) PMID:14681479
- Sdhc: (TS22, RNA in situ) PMID:14681479; (TS22, RNA in situ) PMID:17626619
- Sdhd: (TS22, RNA in situ) PMID:17626619; (TS22, RNA in situ) PMID:14681479
- Sdk1: (TS23, RNA in situ) PMID:21267068
- Sec11a: (TS22, RNA in situ) PMID:14681479; (TS23, RNA in situ) PMID:21267068
- Sec11c (SEC11 homolog C, signal peptidase complex subunit): (TS22, RNA in situ) PMID:14681479; (TS23, RNA in situ) PMID:21267068
- Selenbp1: (TS23, RNA in situ) PMID:21267068
- Selenbp2 (selenium binding protein 2): (TS23, RNA in situ) PMID:21267068
- Selenom: (TS23, RNA in situ) PMID:21267068
- Sem1: (TS24, RNA in situ) PMID:15226823; (TS22, RNA in situ) PMID:14681479
- Sema3a: (TS24, RNA in situ) PMID:9204478; (TS22, RNA in situ) PMID:14681479; 1 more
- Sema3c: (TS22, RNA in situ) PMID:14681479
- Sema3e: (TS23, RNA in situ) PMID:21267068
- Sema3f: (TS23, RNA in situ) PMID:21267068
- Sema4c: (TS24, RNA in situ) PMID:7656991; (TS27, RNA in situ) PMID:7656991
- Sema4d: (TS22, RNA in situ) PMID:8969198
- Sema4g: (TS23, RNA in situ) PMID:21267068; (TS20, RNA in situ) PMID:10495281; 1 more
- Sema5a: (TS22, RNA in situ) PMID:14681479
- Sema6a: (TS24, RNA in situ) PMID:9204478
- Sema7a: (TS22, RNA in situ) PMID:14681479
- Sephs2: (TS22, RNA in situ) PMID:14681479
- Septin3: (TS23, RNA in situ) PMID:21267068
- Septin4: (TS28, RNA in situ) PMID:15226823
- Septin5: (TS22, RNA in situ) PMID:14681479
- Septin7: (TS22, RNA in situ) PMID:14681479
- Serpinb11: (TS23, RNA in situ) PMID:21267068
- Serpinb7: (TS23, RNA in situ) PMID:21267068
- Serpine2: (TS24, RNA in situ) PMID:8306878
- Sertad2 (SERTA domain containing 2): (TS23, RNA in situ) PMID:21267068
- Sertad4b: (TS22, RNA in situ) PMID:14681479
- Setd1b: (TS27, RNA in situ) PMID:16033648; (TS21, RNA in situ) PMID:16033648
- Setd4: (TS22, RNA in situ) PMID:12466854
- Setd5: (TS22, RNA in situ) PMID:14681479
- Setdb2: (TS23, RNA in situ) PMID:21267068; (TS22, RNA in situ) PMID:14681479
- Sez6l2: (TS23, RNA in situ) PMID:21267068
- Sf1 (splicing factor 1): (TS27, RNA in situ) PMID:16033648; (TS21, RNA in situ) PMID:16033648
- Sf3a1: (TS27, RNA in situ) PMID:16033648; (TS21, RNA in situ) PMID:16033648
- Sf3a3 (splicing factor 3a, subunit 3): (TS21, RNA in situ) PMID:16033648; (TS27, RNA in situ) PMID:16033648
- Sf3b1: (TS27, RNA in situ) PMID:16033648; (TS21, RNA in situ) PMID:16033648
- Sf3b3: (TS21, RNA in situ) PMID:16033648; (TS27, RNA in situ) PMID:16033648
- Sf3b4: (TS21, RNA in situ) PMID:16033648; (TS23, RNA in situ) PMID:31900962
- Sf3b6: (TS27, RNA in situ) PMID:16033648; (TS21, RNA in situ) PMID:16033648
- Sfn: (TS22, RNA in situ) PMID:14681479
- Sfpq: (TS27, RNA in situ) PMID:16033648; (TS21, RNA in situ) PMID:16033648
- Sfrp1: (TS23, RNA in situ) PMID:9739103; (TS22, RNA in situ) PMID:14681479
- Sgk3: (TS22, RNA in situ) PMID:14681479
- Sgpl1: (TS23, immunohistochemistry) PMID:23041657; (TS23, RNA in situ) PMID:21267068; 2 more
- Sgtb: (TS23, RNA in situ) PMID:21267068
- Sh2d3c: (TS22, immunohistochemistry) PMID:20881139; (TS23, RNA in situ) PMID:20881139; 2 more
- Sh3bgr: (TS22, RNA in situ) PMID:14681479
- Sh3d19 (SH3 domain protein D19): (TS23, RNA in situ) PMID:21267068
- Shb: (TS23, RNA in situ) PMID:21267068
- Shc4: (TS20, RNA in situ) PMID:22948967
- Shh: (TS17, RNA in situ) PMID:17880938
- Shisal1: (TS23, RNA in situ) PMID:21267068
- Shq1: (TS23, RNA in situ) PMID:21267068
- Shroom1: (TS22, RNA in situ) PMID:14681479
- Shroom2: (TS23, immunohistochemistry) PMID:17666436
- Shroom3: (TS23, RNA in situ) PMID:21267068
- Shtn1: (TS23, RNA in situ) PMID:21267068
- Siah1b (siah E3 ubiquitin protein ligase 1B): (TS22, RNA in situ) PMID:14681479
- Siah2: (TS24, RNA in situ) PMID:8404535; (TS25, RNA in situ) PMID:8404535; 2 more
- Sik1: (TS22, RNA in situ) PMID:14681479; (TS23, RNA in situ) PMID:21267068
- Sirt1: (TS19, immunohistochemistry) PMID:21054562
- Six1: (TS22, RNA in situ) PMID:17880938; (TS28, immunohistochemistry) PMID:21302255; 15 more
- Six2: (TS22, RNA in situ) PMID:14681479; (TS19, immunohistochemistry) PMID:18570229; 1 more
- Six3: (TS22, RNA in situ) PMID:14681479; (TS23, RNA in situ) PMID:21267068
- Six3os1 (SIX homeobox 3, opposite strand 1): (TS23, RNA in situ) PMID:21267068
- Six4: (TS17, immunohistochemistry) PMID:9551859
- Ska2: (TS23, RNA in situ) PMID:21267068
- Slc12a2: (TS21, RNA in situ) PMID:16814616; (TS23, RNA in situ) PMID:21267068; 4 more
- Slc12a6: (TS23, RNA in situ) PMID:21267068
- Slc13a1: (TS22, RNA in situ) PMID:14681479
- Slc14a1: (TS23, RNA in situ) PMID:21267068; (TS22, RNA in situ) PMID:14681479
- Slc15a2: (TS22, RNA in situ) PMID:14681479
- Slc16a1: (TS23, RNA in situ) PMID:21267068; (TS22, RNA in situ) PMID:14681479
- Slc16a12 (solute carrier family 16 (monocarboxylic acid transporters), member 12): (TS23, RNA in situ) PMID:21267068
- Slc17a5: (TS24, immunohistochemistry) PMID:16023578
- Slc17a6 (solute carrier family 17 (sodium-dependent inorganic phosphate cotransporter), member 6): (TS23, RNA in situ) PMID:21267068
- Slc17a9: (TS23, RNA in situ) PMID:21267068
- Slc19a1: (TS22, RNA in situ) PMID:14681479; (TS22, RNA in situ) PMID:12466854
- Slc1a4: (TS23, RNA in situ) PMID:21267068
- Slc1a5: (TS23, RNA in situ) PMID:21267068; (TS22, RNA in situ) PMID:14681479
- Slc22a13: (TS22, RNA in situ) PMID:14681479
- Slc22a17: (TS22, RNA in situ) PMID:14681479
- Slc22a4: (TS23, RNA in situ) PMID:21267068
- Slc24a1: (TS27, RNA in situ) PMID:17311327; (TS24, RNA in situ) PMID:17311327; 2 more
- Slc24a2: (TS28, RNA in situ) PMID:17311327; (TS26, RNA in situ) PMID:17311327; 2 more
- Slc24a3: (TS28, RNA in situ) PMID:17311327; (TS26, RNA in situ) PMID:17311327; 2 more
- Slc25a13: (TS23, RNA in situ) PMID:21267068
- Slc25a3 (solute carrier family 25 (mitochondrial carrier, phosphate carrier), member 3): (TS22, RNA in situ) PMID:14681479
- Slc25a35: (TS23, RNA in situ) PMID:21267068
- Slc26a1: (TS22, RNA in situ) PMID:14681479
- Slc26a2: (TS22, RNA in situ) PMID:14681479
- Slc26a7: (TS22, RNA in situ) PMID:14681479
- Slc27a1: (TS22, RNA in situ) PMID:14681479
- Slc27a2: (TS23, RNA in situ) PMID:21267068
- Slc27a3 (solute carrier family 27 (fatty acid transporter), member 3): (TS22, RNA in situ) PMID:14681479
- Slc27a6: (TS22, RNA in situ) PMID:14681479
- Slc2a1: (TS23, RNA in situ) PMID:21267068
- Slc30a1: (TS22, RNA in situ) PMID:14681479
- Slc31a1: (TS22, RNA in situ) PMID:14681479
- Slc35f2: (TS22, RNA in situ) PMID:14681479
- Slc35g2: (TS23, RNA in situ) PMID:21267068
- Slc38a1: (TS23, RNA in situ) PMID:21267068
- Slc38a10: (TS22, RNA in situ) PMID:14681479
- Slc38a7: (TS22, RNA in situ) PMID:14681479; (TS23, RNA in situ) PMID:21267068
- Slc39a10: (TS23, RNA in situ) PMID:21267068
- Slc39a3: (TS23, RNA in situ) PMID:21267068; (TS22, RNA in situ) PMID:14681479
- Slc39a8: (TS23, RNA in situ) PMID:21267068
- Slc43a1: (TS23, RNA in situ) PMID:21267068
- Slc43a2: (TS23, RNA in situ) PMID:21267068
- Slc44a1: (TS23, RNA in situ) PMID:21267068
- Slc44a3: (TS23, RNA in situ) PMID:21267068
- Slc4a8: (TS22, RNA in situ) PMID:14681479; (TS23, RNA in situ) PMID:21267068
- Slc5a8: (TS23, RNA in situ) PMID:21267068
- Slc66a3: (TS23, RNA in situ) PMID:21267068
- Slc6a15: (TS23, RNA in situ) PMID:21267068
- Slc6a8: (TS22, RNA in situ) PMID:14681479
- Slc7a11: (TS23, RNA in situ) PMID:21267068
- Slc7a3: (TS23, RNA in situ) PMID:21267068
- Slc7a4: (TS22, RNA in situ) PMID:14681479
- Slc8a1: (TS24, RNA in situ) PMID:17311327; (TS28, immunohistochemistry) PMID:17311327; 5 more
- Slc8a2: (TS28, immunohistochemistry) PMID:17311327; (TS27, RNA in situ) PMID:17311327; 3 more
- Slc8a3: (TS24, RNA in situ) PMID:17311327; (TS27, RNA in situ) PMID:17311327; 3 more
- Slc9a1: (TS22, RNA in situ) PMID:14681479
- Slco2a1: (TS22, RNA in situ) PMID:14681479
- Slco4c1: (TS23, RNA in situ) PMID:21267068; (TS22, RNA in situ) PMID:14681479
- Slfn3: (TS22, RNA in situ) PMID:14681479
- Slit1: (TS24, knock-in reporter) PMID:18417704; (TS25, RNA in situ) PMID:10433822; 2 more
- Slit2: (TS22, knock-in reporter) PMID:22912413; (TS23, RNA in situ) PMID:10433822; 3 more
- Slit3: (TS25, RNA in situ) PMID:10433822; (TS22, RNA in situ) PMID:10433822
- Slitrk5: (TS26, RNA in situ) PMID:19924824
- Slitrk6: (TS26, RNA in situ) PMID:19924824
- Slk: (TS22, immunohistochemistry) PMID:12480135
- Sltm: (TS27, RNA in situ) PMID:16033648; (TS21, RNA in situ) PMID:16033648
- Slx9: (TS22, RNA in situ) PMID:12466854
- Smad1: (TS25, RNA in situ) PMID:9566949; (TS24, RNA in situ) PMID:15226823; 2 more
- Smad2: (TS25, RNA in situ) PMID:9566949; (TS23, RNA in situ) PMID:9566949
- Smad5: (TS17, immunohistochemistry) PMID:26661618
- Smad9: (TS17, immunohistochemistry) PMID:26661618
- Smarca1: (TS21, RNA in situ) PMID:11359880
- Smarca4: (TS22, RNA in situ) PMID:14681479; (TS23, RNA in situ) PMID:7904967; 1 more
- Smarca5: (TS23, RNA in situ) PMID:21267068; (TS21, RNA in situ) PMID:11359880; 1 more
- Smarcd2: (TS23, RNA in situ) PMID:21267068; (TS22, RNA in situ) PMID:30186101; 1 more

Structure: olfactory epithelium
Identifier: EMAPA:17606
Parent terms: part of nasal pit epithelium; part of nasal cavity epithelium
